Organism: Homo sapiens
Source: Enrichr library Azimuth 2023
Set type: marker genes of a cell type
Resource: https://azimuth.hubmapconsortium.org/

Genes (9):
INTS11 TP73 MRPL20 PUSL1 ATAD3A AURKAIP1 CDK11B NADK ATAD3B

Gene set: Tonsil-L2-LZ-proliferative BCL2A1pos
